Nager acrofacial dysostosis
Homo sapiens, Enrichr library Jensen DISEASES

Set type: genes associated with a disease
Resource: http://diseases.jensenlab.org/

Genes (21):
VWA1, ANKMY2, ABCC11, AQR, OTX1, PYGO2, ACYP2, PRRX2, STAMBP, TSKU, PPFIA1, MACO1, EFTUD2, NINL, DLX6, SF3B4, ZFP37, TXNL4A, DHODH, CAMK1, PPFIA3
